HP_CHRONIC_DIARRHEA
Homo sapiens, MSigDB 2026.2.Hs, Human Phenotype Ontology

Chronic diarrhea. The presence of chronic diarrhea, which is usually taken to mean diarrhea that has persisted for over 4 weeks. [https://orcid.org/0000-0002-0736-9199]

Exact source: HP:0002028

Members (124):
PSMB10, IKZF2, PPP2R5D, IL6ST, PIK3CD, CR2, ITCH, TOM1, CASP8, MADD, USP7, OTULIN, PKP1, TNFRSF1A, ITGB2, RFXANK, IL21R, RAG1, NUDCD3, RNF113A, ATM, RMRP, POLA1, TCF3, ALG1,
WAS, STX3, ASAH1, CARMIL2, LRBA, SREBF1, MGME1, SKIC2, EPCAM, GINS3, VPS33B, PIK3R1, DNASE2, CCDC47, ORAI1, PTCRA, LIN28B, MTTP, PGM1, MYCN, COG4, ATP6AP1, VIPAS39, ANTXR2, TRAF3,
HEXB, SLC51A, SLC19A1, TFRC, DCLRE1C, IKBKB, TERT, AGR2, NBN, ATP5F1A, IDUA, SON, SLC35C1, SPINK5, LMO1, CYP27A1, BTK, ERCC2, ALK, STAT5B, MVK, SLC10A2, TKFC, CARD11, RBCK1,
ATP7A, IPO8, IL2RG, IKBKG, SLC39A4, FLT3LG, CD3G, SAMD9, MAN2B2, COG6, BACH2, CLMP, HEATR3, RAG2, ETHE1, NFKBIA, CARD8, HYOU1, IRF2BP2, REL, JAK3, PHOX2B, IL7R, MAP3K14, CD3D,
SLC5A1, ADA, FCHO1, KMT5B, VPS45, SLC51B, WDR83OS, FOXN1, CHASERR, HACE1, NDC1, IGHM, CHD7, ZAP70, DOCK2, GUCY2C, IL2RA, FOXP3, IRF4, RYR3, B2M, SAA1, IGKC, ADNP
